nervous system
Drosophila melanogaster, FlyBase phenotype annotations (phenotypic class, or the anatomical structure affected)

All the nerve centers and nerve fibers in the central, visceral and peripheral nervous systems.

Identifier: FBbt:00005093
Parent terms: is a organ system
Child terms with annotated genes: larval nervous system (1010); adult nervous system (1312); central nervous system (1136); peripheral nervous system (1494); neuron projection bundle (333); neuron (1297); ganglion (830); glial cell (423); perineurium (36); neuroblast lineage clone (67); pupal nervous system (3)
Further genes annotated only to more specific terms: 2219

Genes whose perturbation gives this phenotype (14):
- amx (almondex): amx<1> PMID:7854313; amx<1> PMID:1913825
- bib (big brain): bib<unspecified> PMID:8406001
- cdi (center divider): cdi<R47>
- cic (capicua): cic<D49> PMID:28306003
- DCTN1-p150 (Dynactin 1, p150 subunit): DCTN1-p150<Gl-1> PMID:9369146
- E(spl)m8-HLH (Enhancer of split m8, helix-loop-helix): E(spl)m8-HLH<rv29> PMID:17246426; E(spl)m8-HLH<unspecified> PMID:8406001; E(spl)m8-HLH<rv30> PMID:17246426
- egh (egghead): egh<27> (germline clone) PMID:2499512
- fldA (flight defective A at 46C): fldA<1>
- Galphao (G protein alpha subunit o): Gαo<B97>
- kuz (kuzbanian): kuz<e29-4> PMID:8703057
- mam (mastermind): mam<20> PMID:1913825
- neur (neuralized): neur<4> (ectopic) PMID:1717258; neur<15> (ectopic) PMID:1717258
- Tpi (Triose phosphate isomerase): Tpi<sgk-1>
- tum (tumbleweed): tum<DH15> (embryonic stage) PMID:16280552
